Praziquantel
Homo sapiens, Harmonizome dataset HMDB Metabolites of Enzymes

A pyrazinoisoquinoline that has formula C19H24N2O2. (Chemical Entities of Biological Interest Ontology, CHEBI_45267)

Link: http://www.hmdb.ca/metabolites/HMDB15191
Set type: metabolite
Association: protein-metabolite associations by manual literature curation
Measurement: association by literature curation

Genes (7):
CYP3A43, CYP3A5, CYP1A2, CYP2D6, CYP3A7, CYP2C19, CYP3A4
